Gene set: HP_ABNORMAL_CIRCULATING_SODIUM_CONCENTRATION
Species: Homo sapiens
Database: MSigDB 2026.2.Hs, Human Phenotype Ontology
Description: Abnormal circulating sodium concentration. Any deviation from the normal concentration of sodium in the blood circulation. []
Exact source: HP:0010931

Members (73):
- ALAD (aminolevulinate dehydratase)
- ALG12 (ALG12 alpha-1,6-mannosyltransferase)
- ALG8 (ALG8 alpha-1,3-glucosyltransferase)
- AP1S3 (adaptor related protein complex 1 subunit sigma 3)
- AQP2 (aquaporin 2)
- ARNT2 (aryl hydrocarbon receptor nuclear translocator 2)
- ATIC (5-aminoimidazole-4-carboxamide ribonucleotide formyltransferase/IMP cyclohydrolase)
- ATP6V1B1 (ATPase H+ transporting V1 subunit B1)
- AVPR2 (arginine vasopressin receptor 2)
- BSND (barttin CLCNK type accessory subunit beta)
- CA12 (carbonic anhydrase 12)
- CA5A (carbonic anhydrase 5A)
- CD4 (CD4 molecule)
- CLCNKA (chloride voltage-gated channel Ka)
- CLCNKB (chloride voltage-gated channel Kb)
- CPOX (coproporphyrinogen oxidase)
- CRELD1 (CRELD disulfide isomerase 1)
- CTNS (cystinosin, lysosomal cystine transporter)
- CYP11A1 (cytochrome P450 family 11 subfamily A member 1)
- CYP11B2 (cytochrome P450 family 11 subfamily B member 2)
- DSG1 (desmoglein 1)
- DZIP1L (DAZ interacting zinc finger protein 1 like)
- EIF2AK3 (eukaryotic translation initiation factor 2 alpha kinase 3)
- ELP1 (elongator acetyltransferase complex subunit 1)
- FGFR1 (fibroblast growth factor receptor 1)
- FOCAD (focadhesin)
- GCSH (glycine cleavage system protein H)
- GEMIN4 (gem nuclear organelle associated protein 4)
- HMBS (hydroxymethylbilane synthase)
- HSD3B2 (hydroxy-delta-5-steroid dehydrogenase, 3 beta- and steroid delta-isomerase 2)
- IL36RN (interleukin 36 receptor antagonist)
- IRF4 (interferon regulatory factor 4)
- LYST (lysosomal trafficking regulator)
- MAGED2 (MAGE family member D2)
- MC2R (melanocortin 2 receptor)
- MRAP (melanocortin 2 receptor accessory protein)
- NDUFB8 (NADH:ubiquinone oxidoreductase subunit B8)
- NFKB2 (nuclear factor kappa B subunit 2)
- NNT (nicotinamide nucleotide transhydrogenase)
- NR0B1 (nuclear receptor subfamily 0 group B member 1)
- NR3C2 (nuclear receptor subfamily 3 group C member 2)
- NUP214 (nucleoporin 214)
- OCRL (OCRL inositol polyphosphate-5-phosphatase)
- PAX2 (paired box 2)
- PBX1 (PBX homeobox 1)
- PKHD1 (PKHD1 ciliary IPT domain containing fibrocystin/polyductin)
- PLVAP (plasmalemma vesicle associated protein)
- POR (cytochrome p450 oxidoreductase)
- PPOX (protoporphyrinogen oxidase)
- PRF1 (perforin 1)
- RRAGD (Ras related GTP binding D)
- SAMD9 (sterile alpha motif domain containing 9)
- SARS2 (seryl-tRNA synthetase 2, mitochondrial)
- SCN4A (sodium voltage-gated channel alpha subunit 4)
- SCNN1A (sodium channel epithelial 1 subunit alpha)
- SCNN1B (sodium channel epithelial 1 subunit beta)
- SCNN1G (sodium channel epithelial 1 subunit gamma)
- SETD2 (SET domain containing 2, histone lysine methyltransferase)
- SLC26A3 (solute carrier family 26 member 3)
- SLC5A1 (solute carrier family 5 member 1)
- SLC9A3 (solute carrier family 9 member A3)
- SPINK5 (serine peptidase inhibitor Kazal type 5)
- STAR (steroidogenic acute regulatory protein)
- SYK (spleen associated tyrosine kinase)
- TBK1 (TANK binding kinase 1)
- TBX19 (T-box transcription factor 19)
- TDP2 (tyrosyl-DNA phosphodiesterase 2)
- TICAM1 (TIR domain containing adaptor molecule 1)
- TLR3 (toll like receptor 3)
- TRAF3 (TNF receptor associated factor 3)
- TSFM (Ts translation elongation factor, mitochondrial)
- TXNRD2 (thioredoxin reductase 2)
- UNC93B1 (unc-93B1 regulator of TLR signaling)
